Organism: Rattus norvegicus
Source: Rat Genome Database disease ontology annotations
Evidence codes: ISO sequence orthology

Genes annotated directly (1):
- Fancf: ISO from OMIM; ISO from ClinVar PMID:10615118

Disease: Fanconi anemia complementation group F
A Fanconi anemia that has material basis in homozygous or compound heterozygous mutation in the FANCF gene on chromosome 11p15.
Identifier: DOID:0111088
Synonyms: FANCF; FANCF-RELATED DISORDERS
Parent terms: is a monogenic disease; is a Fanconi anemia
